TMX4 (Homo sapiens): relations recorded in curated interaction databases

TMX4 interacts with ADAM18 (BioGRID) [PMID 33961781]; ADGRG5 (IntAct/BioGRID) [PMID 28514442, 33961781]; ATP1B3 (IntAct/BioGRID) [PMID 28514442]; ATP1B4 (IntAct/BioGRID) [PMID 28514442, 33961781]; B3GAT1 (BioGRID) [PMID 34079125]; BCAP31 (BioGRID) [PMID 34079125]; BTN2A1 (IntAct/BioGRID) [PMID 26186194, 28514442, 33961781]; C9orf78 (BioGRID) [PMID 35241646]; CANX (IntAct) [PMID 22045338]; CCDC47 (BioGRID) [PMID 35271311]; CD226 (BioGRID) [PMID 33961781]; CDH13 (IntAct/BioGRID) [PMID 28514442]; CHRNA4 (BioGRID) [PMID 33961781]; CHST5 (BioGRID) [PMID 33961781]; CKAP4 (BioGRID) [PMID 34079125]; CLEC2D (IntAct/BioGRID) [PMID 28514442, 33961781]; CSGALNACT1 (IntAct/BioGRID) [PMID 26186194, 28514442, 33961781]; CSGALNACT2 (IntAct/BioGRID) [PMID 28514442, 33961781]; DERL1 (BioGRID) [PMID 34079125]; DNAJC1 (BioGRID) [PMID 33957083]; DUOXA2 (BioGRID) [PMID 33961781]; ELOVL5 (BioGRID) [PMID 34079125]; EMD (BioGRID) [PMID 34079125]; EREG (IntAct/BioGRID) [PMID 26186194, 28514442, 33961781]; FAM234B (IntAct/BioGRID) [PMID 28514442].
TMX4 interacts with FUT1 (BioGRID) [PMID 33961781]; GJD3 (BioGRID) [PMID 34079125]; HPN (BioGRID) [PMID 33961781]; HRAS (IntAct) [PMID 30194290]; HSD11B1 (IntAct/BioGRID) [PMID 26186194, 28514442, 33961781]; HSD17B11 (BioGRID) [PMID 34079125]; HSD3B7 (BioGRID) [PMID 34079125]; HTR3A (IntAct/BioGRID) [PMID 28514442, 33961781]; IFNLR1 (BioGRID) [PMID 33961781]; IGSF8 (IntAct/BioGRID) [PMID 28514442, 33961781]; IL27RA (IntAct/BioGRID) [PMID 28514442, 33961781]; IL9R (IntAct/BioGRID) [PMID 28514442]; KRAS (IntAct/BioGRID) [PMID 30194290]; KRTCAP3 (BioGRID) [PMID 33961781]; LDLRAD1 (BioGRID) [PMID 33961781]; LRRC59 (BioGRID) [PMID 34079125]; MAPT (IntAct) [PMID 35063084]; MCOLN3 (IntAct/BioGRID) [PMID 26186194, 28514442, 33961781]; NR2F6 (IntAct) [PMID 20195357]; NRAS (IntAct) [PMID 30194290]; OTULINL (BioGRID) [PMID 31056421]; PRKN (BioGRID) [PMID 35509820]; PTPN1 (BioGRID) [PMID 32877691]; PTPRO (BioGRID) [PMID 27432908]; RHBDD1 (BioGRID) [PMID 31177093].
TMX4 interacts with RNF4 (BioGRID) [PMID 29180619]; RPN1 (BioGRID) [PMID 34079125]; RPN2 (BioGRID) [PMID 34079125]; SEC61B (BioGRID) [PMID 32788342, 34079125]; SEC62 (BioGRID) [PMID 34079125]; SMIM5 (BioGRID) [PMID 33961781]; SSR1 (BioGRID) [PMID 34079125]; ST14 (BioGRID) [PMID 33961781]; ST7 (BioGRID) [PMID 29395067]; STIM1 (BioGRID) [PMID 34079125]; STX4 (BioGRID) [PMID 34079125]; SYNE3 (BioGRID) [PMID 34079125]; SYVN1 (BioGRID) [PMID 31056421]; TEX101 (IntAct/BioGRID) [PMID 30097533]; TEX29 (IntAct/BioGRID) [PMID 28514442]; TGOLN2 (BioGRID) [PMID 35696571]; TMEM106A (BioGRID) [PMID 33961781]; TMEM216 (IntAct/BioGRID) [PMID 26638075]; TMEM30A (IntAct/BioGRID) [PMID 28514442, 33961781]; TMPO (BioGRID) [PMID 34079125]; TMT1A (BioGRID) [PMID 34079125]; TMX1 (IntAct) [PMID 22045338]; TMX2 (IntAct) [PMID 22045338]; TMX3 (IntAct) [PMID 22045338]; TOMM22 (BioGRID) [PMID 31536960].
TMX4 interacts with TRIM67 (BioGRID) [PMID 36215168]; TYROBP (BioGRID) [PMID 33961781]; UBQLN2 (BioGRID) [PMID 30442662]; VASN (IntAct/BioGRID) [PMID 28514442, 33961781]; ZACN (IntAct/BioGRID) [PMID 26186194, 28514442, 33961781].